Organism: Homo sapiens
Source: DisGeNET, all sources
Class: Disease or Syndrome

Score 0.1 to 0.3 (6):
CYP11B1, HSD3B2, POR, SLC35A2, ALG1, GNPTAB

Score below 0.1, mostly text-mined (12):
CYP21A2, IGF1, AMH, IGF1R, LRP5, MC2R, POMC, PPARG, SHBG, SULT2A1, TCF7L2, H6PD

Disease: Premature adrenarche
UMLS: C0342546
